# IVIC syndrome

Organism: Homo sapiens
Source: Enrichr library Rare Diseases AutoRIF Gene Lists
Set type: genes associated with a disease
Resource: https://amp.pharm.mssm.edu/geneshot/

Genes (12):
CA2, CALCA, CHL1, CRP, FMR1, GPI, IL6, PDCD6, SALL4, TF, TNF, TTPA
